# Acvr1c

Organism: Mus musculus
Source: miEAA, miRTarBase mature

microRNAs (5):
mmu-miR-139-5p, mmu-miR-501-5p, mmu-miR-1197-3p, mmu-miR-3968, mmu-miR-667-3p
